1-cell stage conceptus (part 1 of 2)
Mus musculus, Alliance of Genome Resources curated wild-type expression

Identifier: EMAPA:36041
Parent terms: is a early conceptus
Child terms with annotated genes: first polar body (2); 1-cell stage embryo (390); second polar body (15)
Aspect: anatomical structure

Genes expressed here (699):
- Nrp1: (TS01, RT-PCR) PMID:16964442
- Faf1: (TS01, western) PMID:28630100; (TS01, RT-PCR) PMID:28630100
- Mrpl39 (mitochondrial ribosomal protein L39): (TS01, RT-PCR) PMID:32987154
- Ankrd7: (TS01, RT-PCR) PMID:27869233
- Bmp15: (TS01, RT-PCR) PMID:35104175
- Mtor (mechanistic target of rapamycin kinase): (TS01, immunohistochemistry) PMID:24209762; (TS01, western) PMID:33052068
- Dnmt1: (TS01, RT-PCR) PMID:15634679; (TS01, RT-PCR) PMID:30140294; 1 more
- Gm11545: (TS01, RT-PCR) PMID:31322925
- Exosc4: (TS01, RT-PCR) PMID:37940010
- Tbpl1: (TS01, RT-PCR) PMID:16412700; (TS01, RT-PCR) PMID:15282163
- Ppan: (TS01, RT-PCR) PMID:35554497
- Rab23: (TS01, RT-PCR) PMID:19539053
- Rgs10: (TS01, RT-PCR) PMID:16964442
- Cryl1 (crystallin, lambda 1): (TS01, RT-PCR) PMID:16964442
- Oas1e: (TS01, RT-PCR) PMID:31322925
- Snrpg: (TS01, RT-PCR) PMID:37669129
- Ago3: (TS01, RT-PCR) PMID:16943360
- Zp4-ps: (TS01, RT-PCR) PMID:17015433
- Mrpl58: (TS01, RT-PCR) PMID:32987154
- Uspl1: (TS01, RT-PCR) PMID:27869233
- Ror2: (TS01, RT-PCR) PMID:18351675
- Pemt (phosphatidylethanolamine N-methyltransferase): (TS01, RT-PCR) PMID:27869233
- H2-Q7: (TS01, RT-PCR) PMID:9746747
- Pcsk1: (TS01, western) PMID:16163737; (TS01, RT-PCR) PMID:16163737
- Fzd3: (TS01, RT-PCR) PMID:18351675
- Mrps18c: (TS01, RT-PCR) PMID:32376682; (TS01, RT-PCR); 1 more
- Rtn4: (TS01, RT-PCR) PMID:27869233
- Nr5a2: (TS01, RT-PCR) PMID:38386558
- Shc1: (TS01, RT-PCR) PMID:27385725; (TS01, western) PMID:27385725
- Gnb1: (TS01, RT-PCR) PMID:8858601
- Usp17la: (TS01, RT-PCR) PMID:35816173
- Mrpl2: (TS01, RT-PCR) PMID:32987154
- Rab11a: (TS01, RT-PCR)
- Plpp4: (TS01, RT-PCR) PMID:27869233
- Mta1: (TS01, western) PMID:20720167; (TS01, RT-PCR) PMID:20720167
- Rrp7a: (TS01, RT-PCR) PMID:23211737
- Mpg: (TS01, RT-PCR) PMID:7589805
- Pold2 (polymerase (DNA directed), delta 2, regulatory subunit): (TS01, RT-PCR) PMID:36528861
- Cpeb3: (TS01, western) PMID:38786074
- Mrpl53: (TS01, RT-PCR) PMID:32987154
- Hcfc1: (TS01, RT-PCR) PMID:27869233
- Bcl2: (TS01, RT-PCR) PMID:21248291; (TS01, RT-PCR) PMID:10377054; 2 more
- Actb: (TS01, RT-PCR) PMID:15806558; (TS01, RT-PCR) PMID:37669129
- Pafah1b1: (TS01, western) PMID:12950100; (TS01, RT-PCR) PMID:12950100
- Sf3b1: (TS01, RT-PCR) PMID:23211737
- Gnb4 (guanine nucleotide binding protein (G protein), beta 4): (TS01, RT-PCR) PMID:8858601
- Rsph3a: (TS01, RT-PCR) PMID:16964442
- Eif5: (TS01, RT-PCR) PMID:9746750
- Eif4enif1: (TS01, western) PMID:16343815
- Igf2bp2: (TS01, RT-PCR) PMID:31406667; (TS01, western) PMID:16049158; 1 more
- Dipk1b (divergent protein kinase domain 1B): (TS01, RT-PCR) PMID:16964442
- Yap1: (TS01, RT-PCR) PMID:19289085
- Cep250: (TS01, RT-PCR) PMID:19117032
- Cntrob: (TS01, RT-PCR) PMID:19117032
- Ccdc59: (TS01, RT-PCR)
- Dkk4: (TS01, RT-PCR) PMID:18351675
- Mrpl43: (TS01, RT-PCR) PMID:32987154
- Crb1: (TS01, RT-PCR) PMID:29155075
- Tead4: (TS01, RT-PCR) PMID:17913785
- Tead2 (TEA domain family member 2): (TS01, RT-PCR) PMID:9169843
- Rps6kb1: (TS01, RT-PCR) PMID:19877273; (TS01, western) PMID:19877273; 1 more
- Fzd10: (TS01, RT-PCR) PMID:18351675
- Trim60 (tripartite motif-containing 60): (TS01, RT-PCR) PMID:11424210
- Slc16a7: (TS01, RT-PCR) PMID:18385447
- Cpt2: (TS01, RT-PCR) PMID:15237209
- Sirt1: (TS01, RT-PCR) PMID:20644252
- Mir196b: (TS01, RT-PCR) PMID:22203953
- Polr1a: (TS01, RT-PCR)
- Zfp69: (TS01, RT-PCR) PMID:19539053
- Mtpap: (TS01, RT-PCR)
- Pomt1: (TS01, RT-PCR) PMID:24297939
- Zkscan6: (TS01, RT-PCR) PMID:16964442
- Ltv1: (TS01, RT-PCR) PMID:7545925
- Sirt4: (TS01, RT-PCR) PMID:20644252
- Ndel1: (TS01, RT-PCR) PMID:12950100
- Oprk1: (TS01, RT-PCR) PMID:24855103
- Mt2: (TS01, RT-PCR) PMID:2019319
- Aasdhppt: (TS01, RT-PCR)
- Chek1: (TS01, RT-PCR) PMID:15282163
- Atp2b1: (TS01, RT-PCR)
- Mrpl52: (TS01, RT-PCR) PMID:32987154
- Eif4ebp1: (TS01, western) PMID:33052068
- Mbd3: (TS01, RT-PCR) PMID:17708683; (TS01, RT-PCR) PMID:18784354
- Suv39h1: (TS01, RT-PCR) PMID:27869233; (TS01, RT-PCR) PMID:17015433
- Kdm4b: (TS01, RT-PCR) PMID:19696013
- Bid: (TS01, RT-PCR) PMID:10377054
- Mrpl17: (TS01, RT-PCR) PMID:37940010; (TS01, RT-PCR) PMID:32987154
- Lrrc17: (TS01, RT-PCR) PMID:19539053
- Cdk1: (TS01, western) PMID:18321792; (TS01, western) PMID:16456547; 1 more
- Smyd3 (SET and MYND domain containing 3): (TS01, RT-PCR) PMID:25918436
- Gnb2: (TS01, RT-PCR) PMID:8858601
- Rbm38: (TS01, RT-PCR) PMID:16930510
- Tktl1: (TS01, RT-PCR) PMID:24392079
- Mepce: (TS01, RT-PCR)
- Igf2bp1: (TS01, western) PMID:16049158
- Mrps16: (TS01, RT-PCR) PMID:32987154
- Dppa5a: (TS01, RT-PCR) PMID:8123591; (TS01, RT-PCR) PMID:12466296; 1 more
- Ociad1: (TS01, RT-PCR) PMID:37669129
- Mrps18a: (TS01, RT-PCR) PMID:32987154
- Ppp4r4: (TS01, RT-PCR) PMID:27869233
- Gnai1: (TS01, RT-PCR) PMID:8858601
- Chd1: (TS01, RT-PCR) PMID:26092847
- Nav2 (neuron navigator 2): (TS01, RT-PCR) PMID:16964442
- Gars1: (TS01, RT-PCR) PMID:16930510
- Ago2 (argonaute RISC catalytic subunit 2): (TS01, RT-PCR) PMID:16943360
- Thoc1: (TS01, RT-PCR) PMID:16705185
- Mrpl44: (TS01, RT-PCR); (TS01, RT-PCR) PMID:32987154; 1 more
- Cdh1: (TS01, western) PMID:1638988
- Ptpn18: (TS01, RT-PCR) PMID:27869233
- Pomt2 (protein-O-mannosyltransferase 2): (TS01, RT-PCR) PMID:24297939
- Omt2b (oocyte maturation, beta): (TS01, RT-PCR) PMID:35104175
- Gng5: (TS01, RT-PCR) PMID:8858601
- Plaur: (TS01, RT-PCR) PMID:7743917
- Gna13: (TS01, RT-PCR) PMID:8858601
- Mapk1 (mitogen-activated protein kinase 1): (TS01, western) PMID:18321792
- Mrps14: (TS01, RT-PCR) PMID:32987154
- Bcl2l2: (TS01, RT-PCR) PMID:10377054; (TS01, northern) PMID:9771644
- Ndufa2: (TS01, RT-PCR) PMID:16930510
- Rnf145: (TS01, RT-PCR) PMID:16964442
- Clip1: (TS01, RT-PCR) PMID:12950100
- Klk1b21: (TS01, RT-PCR) PMID:10456837
- Isyna1: (TS01, RT-PCR) PMID:16930510
- Cry1: (TS01, RT-PCR) PMID:19020302
- Wnt3 (WNT family member 3): (TS01, RT-PCR) PMID:18351675
- Trit1: (TS01, RT-PCR)
- Pcsk4: (TS01, RT-PCR) PMID:16163737
- Calcr: (TS01, RT-PCR) PMID:9753683
- Obox2: (TS01, RT-PCR) PMID:17676645
- Gnb5: (TS01, RT-PCR) PMID:8858601
- Exosc9: (TS01, RT-PCR) PMID:37940010
- Cdkn1a: (TS01, RT-PCR) PMID:32253738
- Aicda: (TS01, RT-PCR) PMID:24670652
- Gpr68: (TS01, RT-PCR) PMID:26160904
- Taf1d: (TS01, RT-PCR) PMID:37669129
- Ptges: (TS01, RT-PCR) PMID:12080039
- Phf6 (PHD finger protein 6): (TS01, RT-PCR) PMID:27869233
- Mrpl36: (TS01, RT-PCR) PMID:32987154
- Dvl1: (TS01, RT-PCR) PMID:18351675
- Dtl: (TS01, RT-PCR) PMID:17107960; (TS01, RT-PCR) PMID:28818995
- Notch1: (TS01, RT-PCR) PMID:15465494
- Tdpoz4: (TS01, RT-PCR) PMID:35816173
- Mark2 (MAP/microtubule affinity regulating kinase 2): (TS01, RT-PCR) PMID:16123238; (TS01, western) PMID:16123238
- Mrps23: (TS01, RT-PCR) PMID:32987154
- Noc4l: (TS01, RT-PCR) PMID:28012024
- Akap3 (A kinase anchor protein 3): (TS01, RT-PCR) PMID:27869233
- Mbd1: (TS01, RT-PCR) PMID:18784354
- Tgfbr1: (TS01, RT-PCR) PMID:9921650
- Lrp5: (TS01, RT-PCR) PMID:18351675
- Coprs: (TS01, RT-PCR) PMID:27869233
- Camta1: (TS01, RT-PCR) PMID:19539053
- Mrps7: (TS01, RT-PCR) PMID:32987154
- Eif4e: (TS01, RT-PCR) PMID:9746750
- Fbxw7: (TS01, RT-PCR) PMID:16964442
- Tet1: (TS01, RT-PCR) PMID:24670652; (TS01, RT-PCR) PMID:21321204
- Suds3 (suppressor of defective silencing 3 homolog (S. cerevisiae)): (TS01, western) PMID:23123966; (TS01, RT-PCR) PMID:23123966
- Qa2: (TS01, RT-PCR) PMID:9764360
- Snai1: (TS01, RT-PCR) PMID:20046880
- Dtx2: (TS01, RT-PCR) PMID:15465494
- Mrpl9 (mitochondrial ribosomal protein L9): (TS01, RT-PCR) PMID:32987154
- Nlrp2 (NLR family, pyrin domain containing 2): (TS01, immunohistochemistry) PMID:22295082; (TS01, western) PMID:22295082; 2 more
- Gcm2: (TS01, RT-PCR) PMID:16964442
- Snai2: (TS01, RT-PCR) PMID:20046880
- Bmal1: (TS01, RT-PCR) PMID:19020302
- Fzd7: (TS01, RT-PCR) PMID:18351675
- Wdr1: (TS01, RT-PCR) PMID:27994054; (TS01, western) PMID:27994054
- Adh7: (TS01, RT-PCR) PMID:12128098
- Mrpl47: (TS01, RT-PCR) PMID:32987154
- Msh3: (TS01, RT-PCR) PMID:16964442
- Kpna6: (TS01, RT-PCR) PMID:21479251
- Nup88: (TS01, RT-PCR) PMID:7545925
- Cphx1: (TS01, RT-PCR) PMID:16596637
- Eef1g: (TS01, RT-PCR) PMID:16930510
- Cenpo: (TS01, RT-PCR)
- Mrpl50: (TS01, RT-PCR) PMID:32987154
- Ncoa2 (nuclear receptor coactivator 2): (TS01, RT-PCR) PMID:19539053
- Lrp6: (TS01, RT-PCR) PMID:18351675
- n-R5s28: (TS01, RT-PCR) PMID:35554497
- Mbd2: (TS01, RT-PCR) PMID:18784354
- Glis1: (TS01, RT-PCR) PMID:21654807
- Sirt3: (TS01, RT-PCR) PMID:20644252
- Sall4: (TS01, RT-PCR) PMID:24670652
- Fyco1: (TS01, RT-PCR) PMID:9136115
- Apbb2: (TS01, RT-PCR) PMID:16964442
- Fxyd2 (FXYD domain-containing ion transport regulator 2): (TS01, RT-PCR) PMID:11526196
- Zfp612: (TS01, RT-PCR) PMID:16964442
- Thoc5: (TS01, RT-PCR) PMID:24315442
- Fcgrt: (TS01, RT-PCR) PMID:10836253
- Rpl31: (TS01, RT-PCR) PMID:16930510
- Fzd6: (TS01, RT-PCR) PMID:18351675
- Kpna2: (TS01, RT-PCR) PMID:21479251
- Ints1: (TS01, RT-PCR) PMID:17544522
- Fzd2 (frizzled class receptor 2): (TS01, RT-PCR) PMID:18351675
- Mrpl46: (TS01, RT-PCR) PMID:32987154
- Marf1 (meiosis regulator and mRNA stability 1): (TS01, RT-PCR) PMID:23090997; (TS01, western) PMID:23090997
- Tead1: (TS01, RT-PCR) PMID:9169843
- H1f8: (TS01, RT-PCR) PMID:11171391; (TS01, RT-PCR) PMID:35104175; 1 more
- Lats1: (TS01, RT-PCR) PMID:19289085
- Gls: (TS01, RT-PCR) PMID:9170104
- Hnrnpl: (TS01, RT-PCR) PMID:37148985
- Erh: (TS01, RT-PCR) PMID:7545925
- Rictor: (TS01, western) PMID:33052068
- Timp3: (TS01, RT-PCR) PMID:7743917
- Fbll1: (TS01, RT-PCR) PMID:27869233
- Notch2: (TS01, RT-PCR) PMID:15465494
- Isca1: (TS01, RT-PCR)
- Gas6: (TS01, RT-PCR) PMID:21850267
- Rnf103: (TS01, RT-PCR) PMID:15282163
- Slc7a5: (TS01, RT-PCR) PMID:19193433
- Wnt16: (TS01, RT-PCR) PMID:18351675
- Smoc2: (TS01, RT-PCR) PMID:16964442
- Ccdc62: (TS01, RT-PCR) PMID:27869233
- Wdr43: (TS01, RT-PCR) PMID:37669129
- Plg (plasminogen): (TS01, RT-PCR) PMID:16964442
- Ptger4: (TS01, RT-PCR) PMID:16964442
- Crb2: (TS01, RT-PCR) PMID:29155075
- H2-D1: (TS01, RT-PCR) PMID:9764360
- Bzw1: (TS01, RT-PCR) PMID:36333315; (TS01, western) PMID:36333315
- Jag1: (TS01, RT-PCR) PMID:15465494
- Erbb4: (TS01, RT-PCR) PMID:15306553
- Hsf1: (TS01, RT-PCR) PMID:24670652
- Gng2: (TS01, RT-PCR) PMID:8858601
- Pbrm1: (TS01, RT-PCR) PMID:27869233
- Mxi1: (TS01, RT-PCR) PMID:27869233
- Rpl7: (TS01, RT-PCR) PMID:15806558
- Lef1: (TS01, RT-PCR) PMID:18351675
- H1f3: (TS01, RT-PCR) PMID:9499577
- Rgs2: (TS01, RT-PCR) PMID:26160904
- Nek2: (TS01, RT-PCR) PMID:15479717; (TS01, western) PMID:15479717
- Hspa1b: (TS01, RT-PCR) PMID:14766729
- Clasp2: (TS01, RT-PCR) PMID:16123238; (TS01, western) PMID:16123238
- Cops8 (COP9 signalosome subunit 8): (TS01, RT-PCR) PMID:14636993
- Wnt9b: (TS01, RT-PCR) PMID:18351675
- Insr: (TS01, RT-PCR) PMID:21681845
- Mat2b: (TS01, RT-PCR) PMID:32046373; (TS01, RT-PCR) PMID:30265288
- Hmgb1: (TS01, RT-PCR) PMID:9767109; (TS01, RT-PCR) PMID:17290427
- Hspa9: (TS01, RT-PCR) PMID:37669129
- C2cd3: (TS01, RT-PCR) PMID:16964442
- Serpini1: (TS01, RT-PCR) PMID:16964442
- H2-Q9: (TS01, RT-PCR) PMID:9746747
- Mta2: (TS01, RT-PCR) PMID:20720167; (TS01, western) PMID:20720167
- Mrps22: (TS01, RT-PCR) PMID:32376682; (TS01, RT-PCR); 1 more
- Eif1a: (TS01, RT-PCR) PMID:35816173; (TS01, RT-PCR) PMID:9746750
- Mrpl12: (TS01, RT-PCR) PMID:32987154
- Rps6: (TS01, western) PMID:33052068
- Jag2: (TS01, RT-PCR) PMID:15465494
- Pabpc1: (TS01, RT-PCR) PMID:15630085
- n-R5-8s1: (TS01, RT-PCR) PMID:35554497
- Crxos: (TS01, RT-PCR) PMID:27869233
- Gnaq: (TS01, RT-PCR) PMID:8858601
- Mrpl15: (TS01, RT-PCR) PMID:32987154
- Casp12: (TS01, RT-PCR) PMID:10377054
- Carm1: (TS01, RT-PCR) PMID:17215844
- Kpna7: (TS01, RT-PCR) PMID:21479251
- Nanos1 (nanos C2HC-type zinc finger 1): (TS01, RT-PCR) PMID:12834871
- Mrpl33: (TS01, RT-PCR) PMID:32987154
- Rb1: (TS01, western) PMID:21519154; (TS01, RT-PCR) PMID:21519154
- Mrps5: (TS01, RT-PCR) PMID:32987154
- Polr1d: (TS01, RT-PCR) PMID:33022126
- Mrpl22: (TS01, RT-PCR); (TS01, RT-PCR) PMID:32376682; 1 more
- Amfr: (TS01, RT-PCR) PMID:19539053
- Cdin1: (TS01, RT-PCR)
- Melk: (TS01, RT-PCR) PMID:9136115
- Fzd4: (TS01, RT-PCR) PMID:18351675
- Wnt7a: (TS01, RT-PCR) PMID:18351675
- Mob4: (TS01, RT-PCR) PMID:7545925
- Mrpl28: (TS01, RT-PCR) PMID:32987154
- Dll3: (TS01, RT-PCR) PMID:15465494
- Egfr: (TS01, RT-PCR) PMID:15306553
- Hsp90aa1: (TS01, RT-PCR) PMID:14766729
- Usp2: (TS01, RT-PCR) PMID:16964442
- Zfr: (TS01, immunohistochemistry) PMID:11283266
- Lhcgr: (TS01, RT-PCR) PMID:11226072
- Mir1a-1 (microRNA 1a-1): (TS01, RT-PCR) PMID:23571754
- Cmklr2: (TS01, RT-PCR) PMID:24589776
- Lepr: (TS01, RT-PCR) PMID:35104175
- Rb1cc1: (TS01, RT-PCR) PMID:37669129
- Sox2: (TS01, immunohistochemistry) PMID:24209762; (TS01, RT-PCR) PMID:21543769
- Mrps21: (TS01, RT-PCR) PMID:32987154
- Mrpl42: (TS01, RT-PCR) PMID:32987154
- Atp5if1: (TS01, RT-PCR) PMID:16930510
- Mir1a-2: (TS01, RT-PCR) PMID:23571754
- Mrpl16 (mitochondrial ribosomal protein L16): (TS01, RT-PCR) PMID:32987154
- Rhbdf1: (TS01, RT-PCR) PMID:7589805
- Clcn3: (TS01, RT-PCR) PMID:23115349
- Atp6v0a2: (TS01, RT-PCR) PMID:16964442
- Zfp352: (TS01, RT-PCR) PMID:11424210
- Aurkc: (TS01, RT-PCR) PMID:28434146
- Mrpl13: (TS01, RT-PCR) PMID:32987154
- Mir16-1: (TS01, RT-PCR) PMID:22203953
- Hspa8: (TS01, RT-PCR) PMID:34175335
- Zar1: (TS01, RT-PCR) PMID:12539046
- Rnf20 (ring finger protein 20): (TS01, RT-PCR) PMID:25740253
- Slc39a6: (TS01, RT-PCR) PMID:25143461
- Nobox: (TS01, RT-PCR) PMID:35104175
- Nlrp4e: (TS01, RT-PCR) PMID:23708922
- Mrpl30 (mitochondrial ribosomal protein L30): (TS01, RT-PCR) PMID:32987154
- Sirt5: (TS01, RT-PCR) PMID:20644252
- Bak1: (TS01, RT-PCR) PMID:10377054
- Obox5: (TS01, RT-PCR) PMID:17676645
- Eif2s1: (TS01, western) PMID:18996085; (TS01, RT-PCR) PMID:9746750
- Xbp1: (TS01, western) PMID:22808162; (TS01, RT-PCR) PMID:22808162; 1 more
- Prpf4b: (TS01, RT-PCR)
- Mrpl55: (TS01, RT-PCR) PMID:32987154
- Exosc6: (TS01, RT-PCR) PMID:37940010
- Siah1a: (TS01, RT-PCR) PMID:22132158; (TS01, western) PMID:22132158
- Casp8: (TS01, RT-PCR) PMID:16964442
- Aurkb: (TS01, RT-PCR) PMID:28434146
- Cyp19a1: (TS01, RT-PCR) PMID:16964442
- B4galt2: (TS01, RT-PCR) PMID:19539053
- Orc6: (TS01, RT-PCR)
- Mrpl49: (TS01, RT-PCR) PMID:32987154
- Dbi: (TS01, RT-PCR) PMID:20559753
- Igf1r: (TS01, RT-PCR) PMID:21681845
- Bad: (TS01, northern) PMID:9771644
- Mrpl24: (TS01, RT-PCR) PMID:32987154
- Ranbp2: (TS01, RT-PCR)
- Mrps18b: (TS01, RT-PCR) PMID:32987154
- Cpeb2: (TS01, RT-PCR) PMID:35133290
- Use1: (TS01, RT-PCR) PMID:16939003
- Pphln1-ps1: (TS01, RT-PCR) PMID:34175335
- Mrps2: (TS01, RT-PCR) PMID:32987154
- Mrps17: (TS01, RT-PCR) PMID:32987154
- Dvl3 (dishevelled segment polarity protein 3): (TS01, RT-PCR) PMID:18351675
- Apex1: (TS01, RT-PCR) PMID:18784354
- Matr3: (TS01, RT-PCR) PMID:27869233
- Slc9a1: (TS01, RT-PCR) PMID:23677982
- Sebox: (TS01, RT-PCR) PMID:18753614
- Zc3h4: (TS01, RT-PCR) PMID:33246328
- Rhd (Rh blood group, D antigen): (TS01, RT-PCR) PMID:16964442
- Tead3: (TS01, RT-PCR) PMID:9169843
- Tmed8: (TS01, RT-PCR) PMID:9136115
- Ceacam1: (TS01, RT-PCR) PMID:15282163
- Ndufb4: (TS01, RT-PCR) PMID:16930510
- Gabpa: (TS01, RT-PCR) PMID:27869233
- E2f1: (TS01, RT-PCR) PMID:21519154
- Ldhb (lactate dehydrogenase B): (TS01, RT-PCR) PMID:35104175
- Ooep (oocyte expressed protein): (TS01, western) PMID:18804437; (TS01, RT-PCR) PMID:18804437; 1 more
- Gadd45gip1: (TS01, RT-PCR) PMID:18200042
- Lig3: (TS01, RT-PCR) PMID:18784354
- Sirt6: (TS01, RT-PCR) PMID:20644252
- Sirt7: (TS01, RT-PCR) PMID:20644252
- Runx1t1: (TS01, RT-PCR) PMID:16964442
- Supt6: (TS01, RT-PCR) PMID:30846735; (TS01, RT-PCR) PMID:27869233
- Ybx2: (TS01, western) PMID:11566752; (TS01, RT-PCR) PMID:11566752
- Pprc1: (TS01, RT-PCR) PMID:22411706
- H1f0 (H1.0 linker histone): (TS01, RT-PCR) PMID:9499577
- Furin: (TS01, RT-PCR) PMID:16163737
- Lats2: (TS01, RT-PCR) PMID:19289085
- Gnat2: (TS01, RT-PCR) PMID:8858601
- Ube2a: (TS01, RT-PCR) PMID:27869233
- Mrpl41: (TS01, RT-PCR) PMID:32987154
- Pthlh: (TS01, RT-PCR) PMID:22808183
- Ddx3y: (TS01, RT-PCR) PMID:20543856
- Mapk14: (TS01, RT-PCR) PMID:17214902
- Hspa4l: (TS01, RT-PCR) PMID:16964442
- Nlrp4f: (TS01, RT-PCR) PMID:31575650; (TS01, RT-PCR) PMID:17015433; 1 more
- Ska2: (TS01, RT-PCR)
- Elavl2: (TS01, RT-PCR) PMID:19539053
- Snd1: (TS01, RT-PCR) PMID:23571754
- Zbtb33: (TS01, RT-PCR) PMID:38840164
- Tro: (TS01, RT-PCR) PMID:16964442
- Mrpl11: (TS01, RT-PCR) PMID:32987154
- Zfp420: (TS01, RT-PCR) PMID:27869233
- Obox1: (TS01, RT-PCR) PMID:17676645
- Nanos2: (TS01, knock-in reporter) PMID:16806845
- Rad51ap1: (TS01, RT-PCR) PMID:15282163
- Aldh2: (TS01, RT-PCR) PMID:12128098
- Daam1: (TS01, RT-PCR) PMID:18351675
- Polb: (TS01, RT-PCR) PMID:18784354
- Spin1: (TS01, RT-PCR) PMID:23894536
- Csf2ra: (TS01, RT-PCR) PMID:11259269
- Apobec1: (TS01, RT-PCR) PMID:24670652
- Nedd9: (TS01, RT-PCR) PMID:16964442
- Gnaz: (TS01, RT-PCR) PMID:8858601
